Set: irf5
Species: Homo sapiens
Database: Harmonizome dataset GeneRIF Biological Term Annotations
Description: interferon regulatory factor 5. This gene encodes a member of the interferon regulatory factor (IRF) family, a group of transcription factors with diverse roles, including virus-mediated activation of interferon, and modulation of cell growth, differentiation, apoptosis, and immune system activity. Members of the IRF family are characterized by a conserved N-terminal DNA-binding domain containing tryptophan (W) repeats. Multiple transcript variants encoding different isoforms have been found for this gene, and a 30-nt indel polymorphism (SNP rs60344245) can result in loss of a 10-aa segment. [provided by RefSeq, Mar 2010] (NCBI Entrez Gene Database, 3663)
Set type: biological term
Association: gene-biological term associations from literature-supported statements describing functions of genes
Measurement: association by literature curation

Genes (29):
- TYK2 (tyrosine kinase 2)
- BANK1 (B cell scaffold protein with ankyrin repeats 1)
- IRF7 (interferon regulatory factor 7)
- TLR4 (toll like receptor 4)
- IL6 (interleukin 6)
- BLK (BLK proto-oncogene, Src family tyrosine kinase)
- CHUK (component of inhibitor of nuclear factor kappa B kinase complex)
- TRAF6 (TNF receptor associated factor 6)
- DEFB1 (defensin beta 1)
- XPO1 (exportin 1)
- IFNB1 (interferon beta 1)
- VDR (vitamin D receptor)
- IKZF1 (IKAROS family zinc finger 1)
- ETS1 (ETS proto-oncogene 1, transcription factor)
- IRF3 (interferon regulatory factor 3)
- STAT4 (signal transducer and activator of transcription 4)
- IL12B (interleukin 12B)
- NFKB1 (nuclear factor kappa B subunit 1)
- TLR7 (toll like receptor 7)
- MYD88 (MYD88 innate immune signal transduction adaptor)
- STAT1 (signal transducer and activator of transcription 1)
- TNF (tumor necrosis factor)
- IRF4 (interferon regulatory factor 4)
- TNFAIP3 (TNF alpha induced protein 3)
- PPARG (peroxisome proliferator activated receptor gamma)
- CHRM3 (cholinergic receptor muscarinic 3)
- IRF5 (interferon regulatory factor 5)
- STAT6 (signal transducer and activator of transcription 6)
- CD83 (CD83 molecule)
